GO term: chemokine (C-C motif) ligand 21 signaling pathway
Species: Bos taurus
Database: Gene Ontology annotations
Description: The series of molecular signals initiated by the binding of the C-C chemokine CCL21 to its receptor on the surface of a target cell, and ending with the regulation of a downstream cellular process, e.g. transcription.
Identifier: GO:0038116
Synonyms: CCL21-mediated signaling pathway; chemokine (C-C motif) ligand 21 signalling pathway
Parent terms: is a chemokine-mediated signaling pathway
Aspect: biological process
Evidence codes: IEA electronic annotation

Genes annotated directly (2):
- OXSR1 (oxidative stress responsive kinase 1): involved in, IEA
- WNK1 (WNK lysine deficient protein kinase 1): involved in, IEA
